tetrahydrofolylpolyglutamate synthase activity
Pseudomonas aeruginosa PAO1, Gene Ontology annotations

Catalysis of the reaction: ATP + tetrahydrofolyl-(Glu)(n) + L-glutamate = ADP + phosphate + tetrahydrofolyl-(Glu)(n+1).

Identifier: GO:0004326
Synonyms: folylpolyglutamate synthase activity
Parent terms: is a acid-amino acid ligase activity
Aspect: molecular function
Evidence codes: IBA biological aspect of ancestor; IEA electronic annotation

Genes annotated directly (1):
- folC (folylpolyglutamate synthetase): enables, IEA; IBA
